# HP_ABNORMALITY_OF_DENTAL_STRUCTURE

Organism: Homo sapiens
Source: MSigDB 2026.2.Hs, Human Phenotype Ontology

Abnormality of dental structure. An abnormality of the structure or composition of the teeth. [https://orcid.org/0000-0002-9338-3017]

Members (367):
AARS1, ABL1, ACD, ADNP, AGA, AIRE, AKT1, ALDH3A2, ALMS1, ALPL, AMBN, AMELX, AMTN, ANAPC1, AP3B1, APC, ARSB, ARVCF, ASL, ATP6V0A2, ATP6V1A, ATP6V1E1, ATR, ATRIP, B3GALT6,
BAZ1B, BMP1, BRF1, BUD23, C12orf57, C1R, C1S, CARS1, CAV1, CCDC134, CCDC8, CCN2, CCR6, CDH1, CDH11, CDH3, CENPE, CEP152, CEP295, CEP63, CHD3, CLCN7, CLDN1, CLDN16, CLDN19,
CLEC7A, CLIP2, CNNM4, COG6, COL17A1, COL1A1, COL1A2, COL2A1, COL5A1, COL5A2, COL7A1, COMT, COX4I2, COX7B, CPAP, CPLX1, CREBBP, CRLF1, CRTAP, CSTB, CTBP1, CTC1, CTNND1, CTSC, CTSK,
CUL7, CYP27B1, CYP2R1, DBR1, DDX59, DHCR7, DIAPH1, DKC1, DLX3, DMP1, DNA2, DNAJC21, DNAJC30, DPH5, DSPP, EDA, EDAR, EDARADD, EFL1, EIF4H, ELANE, ELMO2, ELN, ENAM, ENPP1,
EP300, ERCC1, ERCC2, ERCC3, ERCC4, ERCC6, ERCC8, FAM111A, FAM20A, FAM20C, FBXO28, FEM1B, FERMT1, FGF10, FGF23, FGF3, FGFR1, FGFR2, FGFR3, FIG4, FKBP10, FKBP6, FLNA, FLNB, FOSL2,
GALNS, GALNT3, GATA1, GJA1, GLB1, GNAS, GNB2, GP1BB, GPR68, GREM2, GRHL2, GTF2E2, GTF2H5, GTF2I, GTF2IRD1, GTF2IRD2, HCCS, HECTD4, HERC2, HIRA, HLA-DQA1, HLA-DQB1, HLA-DRB1, HMBS, HRAS,
IFIH1, IFITM5, IFNG, IFT122, IFT43, IFT52, IKZF2, IL17F, IL17RA, IL17RC, IRF5, IRF6, IRX5, ITGA6, ITGB4, ITGB6, JMJD1C, KCNJ2, KCNJ5, KCTD1, KDM5A, KIF7, KLK4, KMT2D, KRAS,
KRT14, KRT5, LAMA3, LAMB3, LAMC2, LEF1, LETM1, LIFR, LIMK1, LMNA, LMX1B, LONP1, LRP4, LRP6, LTBP3, MAGEL2, MAPRE2, MBTPS2, MEGF8, METTL27, MIA3, MKRN3, MMP1, MMP13, MMP20,
MPLKIP, MSX1, MYH3, NCF1, NDUFB11, NECTIN1, NECTIN4, NEK1, NELFA, NF1, NHP2, NIN, NOP10, NPAP1, NPM1, NRAS, NSD1, NSD2, NSMCE2, NTRK1, NUP133, NUP85, OBSL1, OCRL, ODAPH,
OFD1, ORAI1, P3H1, P4HB, PAK2, PARN, PAX1, PAX9, PCNT, PDE4D, PEPD, PERP, PEX1, PEX6, PGAP1, PGM2L1, PHEX, PIGG, PIK3C2A, PIK3R1, PKP1, PLEC, PLK4, POLD3, POLR1B,
POLR1C, POLR1D, PORCN, PPIB, PPP1CB, PPP1R15B, PTBP1, PTCH1, PTCH2, PTDSS1, PWAR1, PWRN1, RAD21, RAI1, RAP1B, RBBP8, RBM28, RBSN, RECQL4, RELT, RFC2, RHOA, RNF113A, RNU12, ROGDI,
RREB1, RTEL1, RUNX2, SACK1H, SATB1, SBDS, SCNM1, SCUBE3, SEC23A, SEC24C, SEC24D, SERPINF1, SERPINH1, SFRP4, SGMS2, SHOC2, SLC10A7, SLC12A2, SLC13A5, SLC19A1, SLC24A4, SLC29A3, SLC35A2, SLC37A4, SLF2,
SMARCA2, SMARCD2, SMCHD1, SMOC2, SNORD115-1, SNORD116-1, SNRPB, SNRPN, SOX9, SP6, SP7, SPARC, SRCAP, SSUH2, STAT3, STIM1, STX16, STX1A, SUFU, SUMO1, TARS1, TBCE, TBL2, TBX1, TCIRG1,
TCOF1, TERC, TERT, TGFA, TGFB1, THOC6, TINF2, TMEM165, TMEM270, TMEM38B, TNFRSF11A, TNFSF11, TP63, TRAF3IP2, TRAIP, TRIM37, TRIP11, TRMT10A, TRPS1, TRPV3, TSC1, TSC2, TTC7A, TYMS, UBE3B,
UFD1, UROD, UROS, USB1, VAC14, VDR, VPS37D, VPS4B, WDR19, WDR35, WDR72, WNT10A, WNT10B, WRAP53, ZMPSTE24, ZMYM2, ZNF469

Exact source: HP:0011061
